GO term: T-helper 17 cell chemotaxis
Species: Homo sapiens
Database: Gene Ontology annotations
Description: The directed movement of a T-helper 17 cell in response to an external stimulus.
Identifier: GO:0035705
Synonyms: Th17 cell chemotaxis
Parent terms: is a T cell chemotaxis
Aspect: biological process
Evidence codes: IEA electronic annotation; ISS sequence or structural similarity

Genes annotated directly (1):
- CCR2 (C-C motif chemokine receptor 2): involved in, ISS; IEA
